Organism: Mus musculus
Source: miEAA, GO Annotations indirect mature

microRNAs (55):
mmu-miR-124-3p, mmu-miR-124-5p, mmu-miR-129-1-3p, mmu-miR-129-2-3p, mmu-miR-144-3p, mmu-miR-148a-3p, mmu-miR-152-3p, mmu-miR-17-5p, mmu-miR-181a-5p, mmu-miR-1896, mmu-miR-18a-5p, mmu-miR-19a-3p, mmu-miR-19b-3p, mmu-miR-205-5p, mmu-miR-20a-5p, mmu-miR-214-3p, mmu-miR-216a-5p, mmu-miR-217-5p, mmu-miR-21a-5p, mmu-miR-23a-5p, mmu-miR-26a-5p, mmu-miR-26b-5p, mmu-miR-301a-3p, mmu-miR-3064-5p, mmu-miR-3085-3p,
mmu-miR-335-3p, mmu-miR-344d-3p, mmu-miR-344e-3p, mmu-miR-3473a, mmu-miR-365-3p, mmu-miR-369-3p, mmu-miR-374b-5p, mmu-miR-376c-3p, mmu-miR-410-3p, mmu-miR-466b-3p, mmu-miR-466c-3p, mmu-miR-466d-5p, mmu-miR-466f-5p, mmu-miR-466h-5p, mmu-miR-466i-5p, mmu-miR-466j, mmu-miR-466k, mmu-miR-466l-5p, mmu-miR-466m-5p, mmu-miR-466p-3p, mmu-miR-466q, mmu-miR-486a-5p, mmu-miR-494-3p, mmu-miR-499-5p, mmu-miR-568,
mmu-miR-590-3p, mmu-miR-669m-5p, mmu-miR-687, mmu-miR-696, mmu-miR-881-3p

microRNA set: Schmidt-Lanterman incisure (GO:0043220)
